# lead nitrate

Organism: Homo sapiens
Source: Harmonizome dataset CTD Gene-Chemical Interactions
Set type: chemical
Association: gene-chemical associations by manual literature curation
Measurement: association by literature curation

A lead coordination entity that has formula N2O6Pb. (Chemical Entities of Biological Interest Ontology, CHEBI_37187)

Genes (36):
- NFKBIA (NFKB inhibitor alpha)
- MYH7 (myosin heavy chain 7)
- MAPK1 (mitogen-activated protein kinase 1)
- KRT14 (keratin 14)
- IL1B (interleukin 1 beta)
- CASP3 (caspase 3)
- SNCA (synuclein alpha)
- CYP1A1 (cytochrome P450 family 1 subfamily A member 1)
- HSPA5 (heat shock protein family A (Hsp70) member 5)
- APAF1 (apoptotic peptidase activating factor 1)
- CRYAB (crystallin alpha B)
- LAMP1 (lysosome associated membrane protein 1)
- ACTA1 (actin alpha 1, skeletal muscle)
- EGFL8 (EGF like domain multiple 8)
- DNMT3A (DNA methyltransferase 3 alpha)
- CD86 (CD86 molecule)
- GSR (glutathione-disulfide reductase)
- CHUK (component of inhibitor of nuclear factor kappa B kinase complex)
- CAT (catalase)
- LAMP2 (lysosome associated membrane protein 2)
- MAPK3 (mitogen-activated protein kinase 3)
- CYP1A2 (cytochrome P450 family 1 subfamily A member 2)
- BCL2 (BCL2 apoptosis regulator)
- PTGS2 (prostaglandin-endoperoxide synthase 2)
- GH1 (growth hormone 1)
- MYH6 (myosin heavy chain 6)
- GHRH (growth hormone releasing hormone)
- ARHGDIB (Rho GDP dissociation inhibitor beta)
- BAX (BCL2 associated X, apoptosis regulator)
- CASP9 (caspase 9)
- CRYAA (crystallin alpha A)
- EGFR (epidermal growth factor receptor)
- FTL (ferritin light chain)
- E2F1 (E2F transcription factor 1)
- RELA (RELA proto-oncogene, NF-kB subunit)
- RB1 (RB transcriptional corepressor 1)

Link: http://ctdbase.org/detail.go?type=chem&acc=C017461
